Organism: Homo sapiens
Source: miEAA, miRBase Cluster precursor

microRNAs (2):
hsa-mir-221, hsa-mir-222

microRNA set: chrX 45746157 45747124
